Organism: Homo sapiens
Source: Harmonizome dataset PID Pathways
Set type: pathway
Association: protein-pathway associations from curated pathways
Measurement: association by literature curation

Genes (79):
- YWHAZ (tyrosine 3-monooxygenase/tryptophan 5-monooxygenase activation protein zeta)
- XPO1 (exportin 1)
- YWHAE (tyrosine 3-monooxygenase/tryptophan 5-monooxygenase activation protein epsilon)
- CUL1 (cullin 1)
- MYC (MYC proto-oncogene, bHLH transcription factor)
- KLF4 (KLF transcription factor 4)
- TCF7L1 (transcription factor 7 like 1)
- TBL1XR1 (TBL1X/Y related 1)
- VCAN (versican)
- KRT1 (keratin 1)
- CAMK4 (calcium/calmodulin dependent protein kinase IV)
- CACNA1G (calcium voltage-gated channel subunit alpha1 G)
- CDH1 (cadherin 1)
- MITF (melanocyte inducing transcription factor)
- HDAC1 (histone deacetylase 1)
- TBL1X (transducin beta like 1 X-linked)
- APC (APC regulator of Wnt signaling pathway)
- MDFIC (MyoD family inhibitor domain containing)
- DKK4 (dickkopf Wnt signaling pathway inhibitor 4)
- KCNIP4 (potassium voltage-gated channel interacting protein 4)
- TLE2 (TLE family member 2, transcriptional corepressor)
- EP300 (EP300 lysine acetyltransferase)
- HDAC2 (histone deacetylase 2)
- TNIK (TRAF2 and NCK interacting kinase)
- SSPOP (SCO-spondin, pseudogene)
- IGF2BP1 (insulin like growth factor 2 mRNA binding protein 1)
- TCF7L2 (transcription factor 7 like 2)
- LEF1 (lymphoid enhancer binding factor 1)
- BCL9 (BCL9 transcription coactivator)
- SP5 (Sp5 transcription factor)
- TBXT (T-box transcription factor T)
- ID2 (inhibitor of DNA binding 2)
- TRRAP (transformation/transcription domain associated protein)
- DKK1 (dickkopf Wnt signaling pathway inhibitor 1)
- ADCY7 (adenylate cyclase 7)
- DVL3 (dishevelled segment polarity protein 3)
- CTNNB1 (catenin beta 1)
- CTBP1 (C-terminal binding protein 1)
- TLE1 (TLE family member 1, transcriptional corepressor)
- YWHAB (tyrosine 3-monooxygenase/tryptophan 5-monooxygenase activation protein beta)
- TCF4 (transcription factor 4)
- CDX4 (caudal type homeobox 4)
- TLE4 (TLE family member 4, transcriptional corepressor)
- CCND2 (cyclin D2)
- SNAI2 (snail family transcriptional repressor 2)
- CDX1 (caudal type homeobox 1)
- JUN (Jun proto-oncogene, AP-1 transcription factor subunit)
- SKP1 (S-phase kinase associated protein 1)
- CTNNBIP1 (catenin beta interacting protein 1)
- SALL4 (spalt like transcription factor 4)
- SFN (stratifin)
- NCOA2 (nuclear receptor coactivator 2)
- TCF7 (transcription factor 7)
- MYF5 (myogenic factor 5)
- CCN1 (cellular communication network factor 1)
- PITX2 (paired like homeodomain 2)
- MMP2 (matrix metallopeptidase 2)
- CBY1 (chibby 1, beta catenin antagonist)
- TERT (telomerase reverse transcriptase)
- AXIN2 (axin 2)
- RUVBL2 (RuvB like AAA ATPase 2)
- SMARCA4 (SWI/SNF related BAF chromatin remodeling complex subunit ATPase 4)
- AR (androgen receptor)
- HBP1 (HMG-box transcription factor 1)
- MYOG (myogenin)
- NEUROG1 (neurogenin 1)
- CCND1 (cyclin D1)
- MMP9 (matrix metallopeptidase 9)
- INCENP (inner centromere protein)
- YWHAG (tyrosine 3-monooxygenase/tryptophan 5-monooxygenase activation protein gamma)
- YWHAQ (tyrosine 3-monooxygenase/tryptophan 5-monooxygenase activation protein theta)
- CHD8 (chromodomain helicase DNA binding protein 8)
- CXCL8 (C-X-C motif chemokine ligand 8)
- TLE5 (TLE family member 5, transcriptional modulator)
- MED12 (mediator complex subunit 12)
- FGF4 (fibroblast growth factor 4)
- YWHAH (tyrosine 3-monooxygenase/tryptophan 5-monooxygenase activation protein eta)
- MT-CO2 (mitochondrially encoded cytochrome c oxidase II)
- ZCCHC12 (zinc finger CCHC-type containing 12)

Gene set: Regulation of nuclear beta catenin signaling and target gene transcription
Link: http://public.ndexbio.org/#/network/1590a3b3-6195-11e5-8ac5-06603eb7f303
